Curated Gene Ontology annotations of one organism
Evidence codes: ISS sequence or structural similarity

host cell cytoplasm (cellular component, GO:0030430)
- PA (Protein PA-X): located in, ISS

host cell nucleus (cellular component, GO:0042025)
- PA: located in, ISS

Organism: Influenza A virus (A/swine/Iowa/15/1930(H1N1))
